Organism: Homo sapiens
Source: Harmonizome dataset DGIdb Drug Targets 2026
Set type: drug
Association: protein-drug associations by data aggregation and curation
Measurement: association by data aggregation

Genes (14):
SULT1A2, PLD1, ESRRG, GPER1, ESR2, ESR1, RXRA, NPSR1, RORC, ATXN2, BAZ2B, KCNH2, IDH1, KDM4A

Gene set: 4-HYDROXYTAMOXIFEN
Link: https://dgidb.org/results?searchType=drug&searchTerms=4-HYDROXYTAMOXIFEN
